# membrane bending

Organism: Candida albicans SC5314
Source: Gene Ontology annotations
Aspect: biological process
Evidence codes: IEA electronic annotation

A membrane organization process resulting in the bending of a membrane.

Genes annotated directly (1):
- HOF1 (formin-binding protein): acts upstream of or within, IEA

Identifier: GO:0097753
Parent terms: is a membrane organization
